Organism: Homo sapiens
Source: Enrichr library Rare Diseases AutoRIF Gene Lists
Set type: genes associated with a disease
Resource: https://amp.pharm.mssm.edu/geneshot/

Genes (77):
ABCB11, ABCB4, ABCC1, ABCC11, ABCC12, ABCC2, ABCC3, ABCC5, ABCC6, ABCC8, ABO, ADAR, ADM, AFP, AGA, AGT, AIP, AKR1C2, APP, ATP7B, ATP8B1, BAD, BCR, C3, CAD,
CALCA, CAST, CD4, CDA, CFTR, DCC, DDC, DMPK, ERCC4, F7, FAS, FASLG, G6PD, GAA, GAN, GRP, HEXA, HFE, HGF, HLA-B, HLA-DRB1, HMOX1, ITCH, JAG1, KY,
MAL, MARS1, MIA, MSH3, MYO5B, NODAL, NPC1, NPC2, PGP, PIP, PKD2, POLE, POMC, PRKN, PRSS1, RDX, REN, SLC22A7, SLCO1B1, SLCO1B3, SPINK1, SRI, TFR2, TK1, TK2,
TYR, UGT1A1

Set: Dubin-Johnson syndrome
